nuclear glucocorticoid receptor activity (GO:0004883)
Mus musculus, miEAA, GO Annotations indirect mature

microRNAs (9):
mmu-miR-129-5p, mmu-miR-1897-5p, mmu-miR-28b, mmu-miR-28c, mmu-miR-3057-5p, mmu-miR-30e-5p, mmu-miR-362-5p, mmu-miR-425-5p, mmu-miR-5130
